Organism: Sus scrofa
Source: Gene Ontology annotations
Aspect: molecular function
Evidence codes: IBA biological aspect of ancestor; IEA electronic annotation; ISS sequence or structural similarity

Genes annotated directly (1):
- OTC: enables, IEA; IBA; ISS

GO term: ornithine carbamoyltransferase activity
Catalysis of the reaction: carbamoyl phosphate + L-ornithine = phosphate + L-citrulline.
Identifier: GO:0004585
Parent terms: is a carboxyl- or carbamoyltransferase activity
